# thyroid dyshormonogenesis 3

Organism: Homo sapiens
Source: Rat Genome Database disease ontology annotations
Evidence codes: EXP inferred from experiment; IAGP association of genotype and phenotype

A familial thyroid dyshormonogenesis that has material basis in homozygous or compound heterozygous mutation in TG on chromosome 8q24.22.

Genes annotated directly (1):
- TG (thyroglobulin): EXP from CTD; IAGP from ClinVar; IAGP from OMIM; 9 more

Identifier: DOID:0112187
Synonyms: congenital hypothyroidism due to dyshormonogenesis 3; genetic defect in thyroid hormonogenesis 3; IODOTYROSYL COUPLING DEFECT; TDH3
Parent terms: is a autosomal recessive disease; is a familial thyroid dyshormonogenesis
